Organism: Schizosaccharomyces pombe
Source: Gene Ontology annotations
Aspect: molecular function
Evidence codes: IEA electronic annotation

Genes annotated directly (1):
- fbp1 (fructose-1,6-bisphosphatase Fbp1): enables, IEA

Further genes annotated to more specific terms (99):
- apn2 (DNA-(apurinic or apyrimidinic site) lyase APN2)
- app1 (actin cortical patch protein)
- aps1 (diadenosine 5',5'''-p1,p6-hexaphosphate hydrolase Aps1)
- azr1 (type 2C protein phosphatase Azr1)
- cdc25 (protein tyrosine phosphatase Cdc25)
- cgs2 (dual-specifity cAMP/cGMP phosphodiesterase Cgs2)
- clp1 (Cdc14 family protein phosphatase Clp1)
- css1 (inositol phosphosphingolipid phospholipase C Css1)
- dcr2 (phosphoprotein phosphatase)
- din1 (RNA NAD-cap (NAD-forming) hydrolase/RNA pyrophosphohydrolase Din1)
- dis2 (type 1 serine/threonine-protein phosphatase catalytic subunit Dis2)
- duf89 (cobalt/nickel-dependent phosphatase)
- duf8901 (cobalt/nickel-dependent phosphatase)
- exo2 (exonuclease II Exo2)
- fan1 (fanconi-associated nuclease 1)
- fcp1 (RNA polymerase II CTD phosphatase Fcp1)
- fig4 (inositol polyphosphate phosphatase)
- fpb26 (fructose-2,6-bisphosphate 2-phosphatase)
- gde1 (glycerophosphoryl diester phosphodiesterase Gde1)
- gep4 (cardiolipin synthase PGP phosphatase domain-containing Gep4)
- hdd1 (metal-dependent HD domain-containing phosphohydrolase)
- ibp1 (Cdc25 family phosphatase Ibp1)
- inp53 (inositol polyphosphate phosphatase)
- isn1 (IMP 5'-nucleotidase)
- ned1 (lipin, phosphatidate phosphatase Ned1)
- nem1 (Nem1-Spo7 phosphatase complex catalytic subunit Nem1)
- odr1 (haloacid dehalogenase-like hydrolase)
- pct1 (RNA 5'-triphosphatase)
- pgc1 (glycerophosphoryl diester phosphodiesterase)
- pho1 (extracellular acid phosphatase Pho1)
- pho2 (4-phosphoerythronate phosphatase/2-phosphoglycolate phophatase)
- pho4 (thiamine-repressible acid phosphatase Pho4)
- pho8 (alkaline phosphatase)
- plc1 (phosphoinositide phospholipase C Plc1)
- pld1 (phospholipase D Pld1)
- pmp1 (dual-specificity MAP kinase phosphatase Pmp1)
- pnk1 (DNA kinase/phosphatase Pnk1)
- ppa1 (serine/threonine protein phosphatase PP2A catalytic subunit Ppa1)
- ppa2 (serine/threonine protein phosphatase PP2A catalytic subunit Ppa2)
- ppa3 (protein phosphatase type 2A)
- ppb1 (calcium-dependent serine/threonine protein phosphatase calcineurin catalytic subunit Ppb1)
- ppe1 (serine/threonine protein phosphatase PP6 catalytic subunit Ppe1)
- pph3 (serine/threonine protein phosphatase)
- psr1 (NLI-interacting factor-like phosphatase Psr1)
- ptc1 (serine/threonine protein phosphatase PP2C catalytic subunit Ptc1)
- ptc2 (serine/threonine protein phosphatase PP2C catalytic subunit Ptc2)
- ptc3 (protein phosphatase PP2C catalytic subunit Ptc3)
- ptc4 (mitochondrial serine/threonine protein phosphatase PP2C catalytic subunit Ptc4)
- ptf1
- ptn1 (phosphatidylinositol-3,4,5-trisphosphate3-phosphatase Ptn1)
- pud1 (pseudouridine-5'-phosphatase Pud1)
- pyp1 (protein tyrosine phosphatase Pyp1)
- pyp2 (protein tyrosine phosphatase Pyp2)
- pyp3 (protein tyrosine phosphatase Pyp3)
- pzh1 (serine/threonine protein phosphatase Pzh1)
- rtr1 (RNA polymerase II CTD phosphatase Rtr1)
- sac11 (inositol polyphosphate phosphatase)
- sac12 (inositol polyphosphate phosphatase)
- sds21 (serine/threonine protein phosphatase PP1 catalytic subunit Sds21)
- ser2 (phosphoserine phosphatase Ser2)
- sgp1 (sphingosine-1-phosphate phosphatase)
- siw14 (inositol pyrophosphatase Siw14)
- SPOM_SPAC1039.02 (phosphoprotein phosphatase)
- SPOM_SPAC10F6.17C (bifunctional phosphoprotein phospatase/)
- SPOM_SPAC144.17C (6-phosphofructo-2-kinase)
- SPOM_SPAC1687.21 (fructose-2,6-bisphosphatase)
- SPOM_SPAC17G6.03 (phosphoprotein phosphatase)
- SPOM_SPAC24B11.05 (pyrimidine 5'-nucleotidase)
- SPOM_SPAC25B8.12C (nucleotide-sugar phosphatase)
- SPOM_SPAC513.02 (phosphoglycerate mutase/6-phosphofructo-2-kinase family)
- SPOM_SPAC5H10.03 (phosphoglycerate mutase/6-phosphofructo-2-kinase family)
- SPOM_SPAC7D4.05 (hydrolase)
- SPOM_SPACUNK4.15 (2',3'-cyclic-nucleotide 3'-phosphodiesterase)
- SPOM_SPBC1271.03C (NLI-interacting factor-like phosphatase family protein)
- SPOM_SPBC17A3.06 (phosphoprotein phosphatase)
- SPOM_SPBC21H7.03C (multiple inositol polyphosphate phosphatase)
- SPOM_SPBC3F6.01C (serine/threonine protein phosphatase)
- SPOM_SPBC4.06 (acid phosphatase)
- SPOM_SPBC409.18 (phosphatidic acid phosphatase)
- SPOM_SPBP8B7.31 (acid phosphatase)
- SPOM_SPBPB21E7.02C (phosphoglycerate mutase/6-phosphofructo-2-kinase family)
- SPOM_SPBPB2B2.06C (phosphoprotein phosphatase)
- SPOM_SPCC1020.07 (pseudouridine-5'-phosphatase)
- SPOM_SPCC1620.13 (phosphoglycerate mutase family protein)
- SPOM_SPCC1672.01 (histidinol-phosphatase)
- SPOM_SPCC1840.07C (phosphoprotein phosphatase)
- SPOM_SPCC777.06C (hydrolase)
- ssu72 (RNA polymerase II CTD phosphatase Ssu72)
- stp1 (protein tyrosine phosphatase Stp1)
- syj1 (inositol-1,4,5-trisphosphate 5-phosphatase 1)
- syj2 (inositol-1,4,5-trisphosphate 5-phosphatase 2)
- tdp1 (tyrosyl-DNA phosphodiesterase 1)
- ted1 (phosphoprotein phosphatase)
- tol1 (3'(2'),5'-bisphosphate nucleotidase/inositol-1,4-bisphosphate 1-phosphatase)
- tpp1 (trehalose-6-phosphate phosphatase Tpp1)
- tps2 (trehalose-phosphate synthase Tps2)
- trl1 (tRNA ligase Trl1)
- utr4 (methionine salvage haloacid dehalogenase-like hydrolase)
- ymr1 (myotubularin family phosphatidylinositol-3-phosphatase)

GO term: phosphoric ester hydrolase activity
Catalysis of the reaction: RPO-R' + H2O = RPOOH + R'H. This reaction is the hydrolysis of any phosphoric ester bond, any ester formed from orthophosphoric acid, O=P(OH)3.
Identifier: GO:0042578
Parent terms: is a hydrolase activity, acting on ester bonds
Child terms with annotated genes: phosphoric diester hydrolase activity (13); phosphatase activity (87)
